Compound: Bretylium tosylate
Species: Homo sapiens
Database: DSigDB
Evidence: approved drug, PubChem bioassay activity

Targets (1):
- SLC6A2 (solute carrier family 6 member 2)
